# Torticollis familial

Organism: Homo sapiens
Source: Enrichr library Rare Diseases AutoRIF ARCHS4 Predictions
Set type: genes associated with a disease
Resource: https://amp.pharm.mssm.edu/geneshot/

Genes (200):
ABAT, ABCA2, ACAP3, ADAM11, ADGRB2, AGAP2, AGT, AK5, ALDH4A1, APBB1, APLP1, APOH, ARHGEF25, ARNT2, ASPNAT, ATN1, ATP1A3, ATP2B2, ATP2B3, ATP9A, B3GAT1, BCL2L2, BRSK1, BSN, C8A,
CA11, CABP1, CADM3, CALM3, CAMK2A, CAMK2B, CAMK2N1, CAMKK2, CAMTA2, CASKIN1, CCK, CD99L2, CDK5R2, CEND1, CERCAM, CHD5, CHN1, CHRD, CHRM1, CLIP3, CLSTN3, CNTNAP1, CPB2, CPLX1, CPLX2,
CRTC1, CTIF, DAB2IP, DIRAS1, DIRAS2, DKK3, DLG4, DLGAP1, DNAJB2, DNAJC6, DNM1, EPB41L1, F2, FAIM2, FAM131B, FAM163B, FBXL16, GABBR1, GABRA1, GABRD, GDI1, GNAO1, GRIN1, HCN2, HPCA,
HPCAL4, HPR, IDS, ITIH1, KCNA2, KCNC1, KCNH3, KCNJ4, KCNJ9, KCNQ2, KCNT1, KIAA0513, KIF1A, KIF3C, KIF5A, KLC2, KNDC1, LGI3, LMTK3, LRP1, LYNX1, MAP1A, MAP3K10, MAP4, MAPK8IP1,
MAPK8IP2, MAPRE3, MAPT, MAT1A, MEGF8, MTSS2, MTURN, NAPB, NCDN, NCS1, NDRG2, NDRG4, NFASC, NFIX, NGEF, NLGN2, NPTX1, NPTXR, NRXN2, OGDHL, OLFM1, ORM2, PACSIN1, PAH, PAQR6,
PC, PCDHGC5, PDZD4, PHYHIP, PIP5K1C, PKD1, PLEKHB1, PNMA8B, PPFIA3, PPFIA4, PPP2R2C, PPP2R5B, PRKACA, PRKAR1B, PROC, PSD, RAB3A, RAB6B, RAPGEF4, RASGRF1, RBFOX1, RIMS3, RP5-1187M17.10, RPH3A, RUNDC3A,
RUSC2, SCAMP5, SCN1B, SCN2B, SEPTIN4, SEPTIN5, SEZ6L2, SH3PXD2A, SHISA4, SLC12A5, SLC17A7, SLC1A2, SLC22A17, SLC25A18, SLC25A23, SLC6A1, SLC6A17, SLC8A2, SNAP25, SNAP91, SNCB, SNPH, SPOCK1, SPTBN4, SRCIN1,
STX1B, STXBP1, SULT4A1, SV2A, SV2B, SYN1, SYN2, SYNGR1, SYP, SYT1, SYT7, TEF, THRA, THY1, TMEM151B, TMEM59L, TOLLIP, TOM1L2, TPPP, TUBB4A, VAMP2, VSNL1, ZBTB47, ZCCHC24, ZNF358
